# Megaesophagus

Organism: Homo sapiens
Source: Harmonizome dataset DISEASES Text-mining Gene-Disease Association Evidence Scores 2025
Set type: disease
Association: gene-disease associations from automated text-mining of biomedical literature
Measurement: association by text-mining

Genes (76):
COL19A1, EHBP1L1, MRPS18B, ATP12A, ATP4A, FAM185A, IFNG, LMLN, FHIT, CDON, CD8A, TCN2, RAB3GAP1, VIP, MASP1, TNF, IL10, COLQ, CD4, ARHGEF1, DMD, JAM3, PAX7, CKMT2, CKMT1B,
CKB, CKM, CYP51A1, TAC1, ARHGEF10, IL4, IL6, HACD1, LHX3, MYH14, ECE2, CAVIN1, NECTIN3, IL17A, POMC, CMA1, MYF5, IL1B, FZD4, TIA1, NOS1, IL2, MCHR2, TP53, CHRNE,
ADD1, LY6E, CETN3, MYOG, CHAT, ALB, TACR1, CALR, RASSF10, RASSF1, ERVW-1, ERV3-1, ERVFRD-1, ECE1, CXCL9, ACE, SBF2, TGFB1, BSCL2, MTMR2, CHM, MYOD1, LGALS3BP, NLRP8, CAV1,
GPT
